Transcription factor: ZNF765 (zinc finger protein 765)
Species: Homo sapiens
Database: ChEA3 tissue library, hematopoietic
Content: genes co-expressed with the factor in samples of this tissue

Co-expressed genes (300):
PRELID3BP7, MAGIX, MTREX, RPS3AP52, GOLPH3L, USP25, HNRNPA3P4, PDE4C, SLC43A1, IGKV1OR9-2, DAPK2, AC079248.1, MOGAT3, CFAP74, ADAM29, P2RX5-TAX1BP3, OSBPL6, RP11-615I16.1, TACC2, TCF23, HNRNPA3P5, CA5A, ART1, CFAP221, CHST6,
RPL23AP95, HNRNPLL, PRSS27, AC005086.3, FFAR2, GREB1, AC016712.1, PLA2G4C, RP11-286N22.8, SPATA6L, ZGPAT, MANSC1, AC073065.3, AC110926.4, GAPDHP72, ZNF716, ECHDC1, Z97634.3, RPS3P1, FRG2, HSCB, IYD, DRAXIN, TSPAN10, MOBP,
C4orf36, AC090453.1, HAMP, GGT6, RP1-296G17.3, HMGB1P39, VSTM4, AL354828.1, PCDHB1, ZNF969P, RFTN2, IL4, DACT3, RP11-175B9.3, RPS3AP5, C2orf92, HAP1, RIMS2, GDF10, RBFOX3, ZNF382, ZBTB8B, TMCO1, FFAR4, GM2AP2,
SLC16A10, RP11-69L16.5, CTB-147N14.7, CDH18, RP11-468N14.7, MAS1, TSLIG3C, OR9G2P, AC009947.2, RP5-1193P9.2, RP11-382D8.5, IGHVII-62-1, RP11-529J17.5, RP11-17E15.1, RP11-507A3.1, FXYD6P3, RP11-627K11.5, AC087499.8, PDX1, AC087651.1, AC005042.1, AC006499.9, AC007322.5, AC008622.1, AC008641.1,
AC011380.1, AC012363.1, AC016734.1, AC018902.1, AC022210.1, AC026449.1, AC055866.1, AC069499.1, AC073130.2, AC091304.1, AC098784.1, AC104581.1, AC105009.1, AC126407.1, AL049872.1, AL138751.1, AL158839.1, AL356135.1, AP001888.1, CR759815.1, CR847794.1, CT476828.15, CT476828.7, CT476828.8, CTD-2031P19.4,
GU182354.5, GU182358.3, HCG19P, IGHD1-1, IGHD1-14, IGHD1-20, IGHD1-26, IGHD1-7, IGHD1OR15-1A, IGHD1OR15-1B, IGHD2-21, IGHD4-11, IGHD4-17, IGHD4-23, IGHD4-4, IGHD4OR15-4A, IGHD4OR15-4B, IGHD5-12, IGHD5-18, IGHD5-24, IGHD5-5, IGHD5OR15-5A, IGHD5OR15-5B, IGHD6-13, IGHD6-19,
IGHD6-25, IGHD6-6, IGHD7-27, IGHV1OR16-2, IGHVIII-22-2, KRT18P53, NMTRS-TGA3-1, RP1-66C13.2, RP11-145M9.2, RP11-157B13.10, RP11-23E10.5, RP11-324E6.8, RP11-395E19.5, RP11-432M8.4, RP11-435I10.6, RP11-467N20.8, RP11-552E4.4, RP6-166C19.17, RP6-166C19.18, RP6-166C19.20, RP6-166C19.23, RPL41P5, TRBD1, TRDD1, TRDD2,
TRDD3, TSPY16P, USP9YP22, USP9YP24, WI2-1043J20.1, GS1-388B5.8, TSPY21P, CH17-184J24.5, RP11-483E23.12, RP11-536P16.11, CT47A6, TSPY18P, TSPY19P, AC006335.10, CH17-223I5.7, AC063956.1, AC063956.2, CTD-2057D4.2, TRAPPC2P9, RP11-105L10.1, RP1-37N7.7, RP11-153F5.2, RP13-177J6.1, RP13-177J6.2, GU182354.3,
ELOCP13, RP1-202I21.3, CYP3A137P, CTD-2579N5.4, AC010154.2, RP11-42I10.3, DUX4L12, RP11-564H18.1, RP11-485B17.12, KRTAP9-11P, AP000351.4, KRTAP5-14P, RP4-608O15.3, RP11-790L1.3, PRAMEF28P, AC137527.2, RP11-1236K1.11, KSR1P1, RP11-492L8.1, AL135842.1, RP11-160K17.1, RP11-568A7.1, AGPAT5P1, RP6-166C19.12, RP6-166C19.13,
RP6-166C19.15, RP6-166C19.16, RP6-166C19.19, RP6-166C19.21, RPS27AP14, RP11-373F14.2, REXO1L4P, RP1-232L24.5, RP11-932O9.3, RP11-144A16.4, RP11-1437A8.7, RP11-23E10.7, RP4-667H12.4, RP5-1014O16.9, SLC25A1P2, ELOCP5, RP1-209B9.2, GU182353.5, RP1-138A5.2, RP11-167H9.1, AC004386.3, RP11-75A5.1, RP5-901A4.5, RP1-107N3.2, RP11-657G5.2,
RP11-700E23.3, PLA2G12AP2, AC007557.5, RP11-726G23.8, GU182355.5, CTD-2194M22.1, ELOCP4, RP11-475F14.1, HNRNPA3P3, SAMD5, USP9YP8, RP11-521D12.4, TLCD2, RP11-450H5.4, OPA3, SLC29A4, ZNF835, ARMCX6, RP3-393B19.1, LCTL, MTND5P22, ZFP14, RP11-468N14.8, RP11-80F22.16, GU182352.6,
MYO15A, RP11-510N19.3, SLC1A6, CX3CL1, ELOCP17, WBP1LP5, CTC-457E21.7, RP11-121C1.1, TAAR7P, RP11-148O7.2, MRPS17P3, SIRT5, AC007274.5, MPLKIP, RP11-14J16.1, RBM22P7, MTCO3P46, ADAMTS4, MTND1P1, AC006445.1, TRIM60P10Y, HMGN1P34, AC009518.3, ELOCP11, ELOCP16
